Organism: Gallus gallus
Source: Gene Ontology annotations
Aspect: biological process
Evidence codes: IBA biological aspect of ancestor; IEA electronic annotation

Genes annotated directly (4):
- CCDC40 (coiled-coil domain containing 40): involved in, IEA
- CFAP206 (cilia and flagella associated protein 206): involved in, IBA; IEA
- CFAP43 (cilia and flagella associated protein 43): involved in, IEA
- DNAAF1 (dynein axonemal assembly factor 1): involved in, IEA

Further genes annotated to more specific terms (3):
- BBS4 (Bardet-Biedl syndrome 4)
- CFAP20 (cilia and flagella associated protein 20)
- MKKS (MKKS centrosomal shuttling protein)

GO term: regulation of cilium beat frequency
Any process that modulates the frequency of cilium movement, the directed, self-propelled movement of a cilium.
Identifier: GO:0003356
Synonyms: regulation of microtubule-based flagellum beat frequency
Parent terms: is a regulation of cilium movement
Child terms with annotated genes: regulation of cilium beat frequency involved in ciliary motility (3)
